Transcription factor: MAX (MYC associated transcriptional regulator X)
Species: Homo sapiens
Database: ChEA3 tissue library, prostate
Content: genes co-expressed with the factor in samples of this tissue

Co-expressed genes (300):
NSFL1C, KIAA1549L, MRPS6, PAX9, VEZF1, MALL, RIOX1, MNAT1, CDCP1, FNTB, FUT8, MED6, SMURF2, SYT16, CAMK2G, ABLIM3, GPS2, NDST2, WASHC2A, BMAL2, FAM149B1, EHD4, C2CD2, CD59, RCN1,
PRPF31, PATL1, ECD, DPF3, MET, ANKRD40, SPIRE1, ASAP1, FOSL1, NEFL, SEC24C, ANXA7, EPB41L3, SIPA1L1, CD68, ZNF211, INHBB, SNAPC1, VPS11, PARD3, PPARG, VCL, ADGRE5, PSEN1, VTI1B,
APOBEC3C, PSMF1, NAV2, FBXO34, TIAM1, LPAR1, ZNF267, LMO7, FRMD6, GORASP2, ZNF22, IDS, ZNF823, NBDY, LSM12P1, VDAC2, RIPK2, NTF3, C18ORF21, COL13A1, DNAJC9, EXD2, LGALS9, TMEM265, CA5BP1,
KCTD14, NRP1, RTL8B, ADIRF, BMS1, MROH3P, DCAF4, DPAGT1, LARP6, AGAP5, CALM1, ITGB1P1, SAR1A, H2BC18, P2RY2, NRBF2, ARHGAP42, COX16, IGF2BP2, ARSJ, ZNF629, VSTM5, E2F4, AGAP6, FBXW10B,
TES, CD63, DKK1, GLIPR1, IQCJ, MOSMO, PARG, DCP1A, CORO1C, KIAA0040, AP3M1, POLR1H, CSNK2A1, PRDM4, ETNK2, NPIPP1, FBN2, VEPH1, CFAP20, PSMA3, KRT18P4, ELK3, FOXA2, CUL2, CLINT1,
EXT1, FZD8, TSPAN3, TRBV12-4, TBC1D23, SMAD1, SSPN, BCAR3, H2BC12, PTK2, SEC14L1, TMEM92, ZNF71, ZNF57, PPP1R9B, ZNF185, SRGN, CAPN2, LOXL1, SIX4, RPE65, TNFRSF21, TMEM260, SGPL1, NIPA1,
SPAG9, SLC35F2, ROBO4, HOXB2, KRT81, RIPK4, MT1M, MED14, RPL23AP55, ZFYVE1, MYD88, TRMT5, PTTG1IP, IFNWP19, ADAM12, GGA3, MT1A, MRPS31, CTD-2509G16.3, BLID, SERTAD2, LSM1, SAP30BP, UPK1A, RP11-632K20.2,
SMAD3, GPR39, BAG3, ZNF845, RASL11A, ABHD16A, H2BC14, KLF10, PRICKLE1, UTP3, NTSR1, TMEM238L, SMURF1, DAD1, CHMP4A, GRPR, MAP4K4, ZFTA, RIPOR1, TMEM200C, ATP5PF, BNIP3P4, REP15, HIF1A, KLF17P2,
ITGA2, SERPINB7, ZC3H12C, HDX, GNG2, UXS1, PALB2, MYADM, HAS2, AKAP12, DRAM1, BAHD1, FERMT2, OXTR, AC018804.6, MTRF1L, STX1A, CAPN3, FOXC1, ULK4P1, CHRAC1, FUT4, PLAGL2, CKAP4, AC244489.1,
FMN2, CSNK2A2, HLA-J, RNASE4, CCDC196, PKD1L3, CCDC33, IDI2, ACOT6, SCAF4, ZNF805, MSN, ADO, MT1H, DCAF13, DDX19B, BTN2A1, AMMECR1L, PHB1, OPRL1, TRIM25, STK38, RP11-123K3.4, NOL7, TRDC,
H2BC7, SEMA7A, NINJ2, TBC1D26, KRT8P47, NME2, CDK3, ZNF816, RAB8A, LILRA4, GS1-114I9.3, H2AC16, IFITM3, RP4-742C19.12, CD99P1, NCK2, AC027612.6, SMIM2, RPL36AL, EIF1AD, RP11-96C23.11, CHST11, BACH2, GBX2, NPIPA8,
DYRK2, HLA-K, ZSWIM8, FKBP1A, ZNF134, UBE2Q2P16, SULF2, EIF3G, PCDHA12, PDPR, RP1-228P16.7, ERO1A, KAT6B, CSNK1G1, ENDOU, BTBD3, RP11-157L3.6, DRAP1, ZNF550, ZBTB1, RP11-236F9.2, GRAMD2B, SULT1A3, PROSER1, CD55
